# Nijmegen Breakage Syndrome-Like Disorder

Organism: Homo sapiens
Source: Rat Genome Database disease ontology annotations
Evidence codes: EXP inferred from experiment; IAGP association of genotype and phenotype

Genes annotated directly (1):
- RAD50 (RAD50 double strand break repair protein): EXP from CTD; IAGP from ClinVar; IAGP from OMIM; 12 more

Identifier: DOID:9008829
Synonyms: microcephaly and spontaneous chromosome instability without immunodeficiency; NBSLD; NBS-LIKE DISORDER; RAD50 deficiency
Parent terms: is a microcephaly; is a Growth Disorders; is a DNA Repair-Deficiency Disorders
